Organism: Danio rerio
Source: FishEnrichr library Phenotype GeneRIF Predicted zscore
Set type: genes predicted for the term from their co-expression with genes already linked to it

Genes (47):
aicda, appb, atp1a1a.5, atp1b1a, bhlha15, casr, ccdc136b, cebpa, cxcr2, ddc, dhh, egr2b, fev, fgf23, fgf5, gal, ghsra, gpr183a, hnf1ba, ifng1r, kcnip3b, lgr4, lrp2a, mif, mmp25b,
mnx1, mpx, nphs1, npsn, pdx1, pgr, pnrc2, prkd1, pth4, rac2, ren, rgs4, scinlb, slc12a3, slc26a6l1, slc4a2a, spi1b, sst1.1, stc1l, tnni1a, wasb, zbtb33

Set: regulation of growth hormone secretion
